PMC9538974-JCB 202111137 TableS3.xlsx-AD16 EX527 Up Genes GO BP-Unnamed 108
Homo sapiens, Enrichr library Rummagene signatures

Study: PMC9538974
Set type: gene sets mined from supplementary tables of open-access papers
Resource: https://rummagene.com/

Labelled up (19):
MAVS, FBXO32, MEF2A, NCOR2, SAMD14, APLN, HUWE1, FZD7, ACTG1, MMP15, LARGE1, PKN1, PPIF, ULK2, CDH4, DVL2, STK4, NUAK1, KCNK15
